Ganglioside GM3 (d18:1/9Z-18:1)
Homo sapiens, Harmonizome dataset HMDB Metabolites of Enzymes

Link: http://www.hmdb.ca/metabolites/HMDB04843
Set type: metabolite
Association: protein-metabolite associations by manual literature curation
Measurement: association by literature curation

Genes (46):
- PIGO (phosphatidylinositol glycan anchor biosynthesis class O)
- PLEKHA8 (pleckstrin homology domain containing A8)
- GLTP (glycolipid transfer protein)
- HEXB (hexosaminidase subunit beta)
- CD1B (CD1b molecule)
- GPAA1 (glycosylphosphatidylinositol anchor attachment 1)
- GBA2 (glucosylceramidase beta 2)
- PIGK (phosphatidylinositol glycan anchor biosynthesis class K)
- NEU2 (neuraminidase 2)
- B4GALNT1 (beta-1,4-N-acetyl-galactosaminyltransferase 1)
- PIGY (phosphatidylinositol glycan anchor biosynthesis class Y)
- PIGH (phosphatidylinositol glycan anchor biosynthesis class H)
- GM2A (ganglioside GM2 activator)
- PIGV (phosphatidylinositol glycan anchor biosynthesis class V)
- PIGG (phosphatidylinositol glycan anchor biosynthesis class G (EMM blood group))
- PIGX (phosphatidylinositol glycan anchor biosynthesis class X)
- PIGN (phosphatidylinositol glycan anchor biosynthesis class N)
- PIGM (phosphatidylinositol glycan anchor biosynthesis class M)
- CD1C (CD1c molecule)
- PIGA (phosphatidylinositol glycan anchor biosynthesis class A)
- CPTP (ceramide-1-phosphate transfer protein)
- PIGZ (phosphatidylinositol glycan anchor biosynthesis class Z (Gwada blood group))
- PIGB (phosphatidylinositol glycan anchor biosynthesis class B)
- HEXA (hexosaminidase subunit alpha)
- B3GALT5 (beta-1,3-galactosyltransferase 5)
- NPC2 (NPC intracellular cholesterol transporter 2)
- CD1A (CD1a molecule)
- PIGP (phosphatidylinositol glycan anchor biosynthesis class P)
- ST3GAL5 (ST3 beta-galactoside alpha-2,3-sialyltransferase 5)
- PLEKHA8P1 (pleckstrin homology domain containing A8 pseudogene 1)
- GBGT1 (globoside alpha-1,3-N-acetylgalactosaminyltransferase 1 (FORS blood group))
- LBP (lipopolysaccharide binding protein)
- B3GNT5 (UDP-GlcNAc:betaGal beta-1,3-N-acetylglucosaminyltransferase 5)
- PIGL (phosphatidylinositol glycan anchor biosynthesis class L)
- NEU1 (neuraminidase 1)
- PIGC (phosphatidylinositol glycan anchor biosynthesis class C)
- CD1E (CD1e molecule)
- PIGF (phosphatidylinositol glycan anchor biosynthesis class F)
- PIGW (phosphatidylinositol glycan anchor biosynthesis class W)
- CD1D (CD1d molecule)
- PIGT (phosphatidylinositol glycan anchor biosynthesis class T)
- PIGU (phosphatidylinositol glycan anchor biosynthesis class U)
- NEU4 (neuraminidase 4)
- PIGS (phosphatidylinositol glycan anchor biosynthesis class S)
- GLTPD2 (glycolipid transfer protein domain containing 2)
- PIGQ (phosphatidylinositol glycan anchor biosynthesis class Q)
